HOXD10 (homeobox D10)
Homo sapiens, ChEA3 tissue library, innate immunity

Content: genes co-expressed with the factor in samples of this tissue

Co-expressed genes (300):
GATA4, HOXD13, HOXB9, TFPI2, NID2, GPR87, AADAC, HMGA2, HOXD9, PITX2, FOXC2, KRT8, PAPPA, BNC1, KRT18, MAGEA2, HOXC8, MYOCD, TSPAN8, FRMD6, TEK, MAGEA2B, TBX3, TYRP1, TAGLN,
ARSI, NKX2-5, HOXD11, LRRN4, HAPLN1, GATA6, HSPB8, DSC3, KRT19, NPPB, NNMT, KRT7, FOXL1, PEAR1, COLEC10, ANXA10, BDKRB1, TBX2, TRIM55, HAND1, GDF6, CTHRC1, MAGEA3, ADAMTS19, VEGFC,
CCN1, SLC22A3, ITGA2, PHLDB2, ACTA2, BMP2, SYDE1, KISS1, SLCO2A1, ADGRL4, IL33, HOXC9, ADGRG6, TRABD2B, TMEM200A, SOX17, GDF2, JPH2, NPNT, SERPINE1, NRK, CPA4, AMOTL2, FBLIM1, LUM,
ITGA1, IL11, GKN1, CNN1, DLC1, FOXD1, SERPINH1, TPBG, DKK1, PXDN, SSTR1, MYL7, LAMC2, RGS5, KDR, MYRF, MYCT1, DSP, BMP4, EVA1A, MFGE8, CREB3L1, KDELR3, MAGEA12, ADAMTS12,
HOXD8, CHSY3, AC004231.7, FDCSP, THSD1, FSHR, LMCD1, PRSS35, PRSS23, SERTM2, GPX8, ADAMTS1, HOXC6, PTHLH, EGFLAM, VTN, EXT1, CACNG6, CHRM2, ACTG2, CXCL11, ACTC1, CXCL10, AJUBA, GBP7,
OXTR, SOD3, LOX, CPZ, GPC6, IGFBP7, NTF3, FOXF1, ITGB6, MYL9, FGF2, RP11-64D22.5, ZSWIM5P3, GBP4, KRTAP2-3, PHOX2A, LRRC32, HAPLN3, RSPO3, COL18A1, SHC1, UBD, PARVA, TCIM, IGFBP4,
IL6ST, MYOZ2, TTC4P1, WNT2, MGARP, OR10Y1P, CDH11, NRG2, ANKRD1, BAMBI, FAM177A1, DCBLD1, TEAD4, FSTL3, RP11-415I12.2, IP6K3, GFPT2, EBF4, F2RL2, CSAG3, ERRFI1, FCGR2A, GBP1P1, RP11-411G2.1, IL32,
APCDD1L, FKBP10, MXRA8, CCN2, ARF4, MAGEB17, MAB21L2, RPL29P19, CAVIN1, MSRB3, CFH, SPRR2F, WNT1, SPINDOC, IL15RA, TMPRSS11E, ARL5B, HAND2, FLT1, FERMT1, NGF, ARHGAP23, ANGPTL4, SEMA4C, RP11-468N14.6,
FERMT2, SLC7A2, SAXO1, PXT1, NXPE2, OR51B4, CCDC80, AQP1, JPH1, LAYN, TPM1, KRT8P8, CKAP4, PALS1, IL10, IL27, CDH5, PTX3, GNG11, ODAM, OR2I1, ROR2, ARSJ, KCTD14, ACOD1,
SSTR2, SACK1B, FKBP14, CLDN2, CSAG1, OSR2, RND1, RNF19B, NECTIN2, TOP1, SLAMF7, NAALAD2, LATS2, GPR176, TBX18, ITPKC, LIMS4, PANX1, NTS, PPP2R2A, FZD6, GRAMD2B, MFAP5, MEDAG, TMEM106A,
BTG4, ADAMTS9, NEURL3, RRAGC, ETV7, LRIG3, TMEM26, GCH1, CLIC4, CDKN2B, LHX2, LURAP1L, BATF2, SOCS1, GBP3, OR7E101P, NCOA7, CYP7B1, PAPSS2, SRPX2, TGFB1I1, GPR132, PML, APOL2, RSPO4,
SH2D4A, CD93, DNAJB6, TUFT1, ANXA8, CCDC117, BMP10, TBX15, TNFSF9, PRKCA, NOD1, GULP1, IL7, KCTD4, CLDN6, NKX3-1, RIGI, DIAPH3, CDC42EP2, APOL1, CGAS, CD248, GATA5, BLZF1, RP11-366M4.6
